diterpenoid biosynthetic process
Arabidopsis thaliana, Gene Ontology annotations

The chemical reactions and pathways resulting in the formation of diterpenoid compounds, terpenoids with four isoprene units.

Identifier: GO:0016102
Synonyms: diterpenoid anabolism; diterpenoid biosynthesis; diterpenoid formation; diterpenoid synthesis
Parent terms: is a diterpenoid metabolic process; is a terpenoid biosynthetic process
Child terms with annotated genes: gibberellin biosynthetic process (27)
Aspect: biological process
Evidence codes: IBA biological aspect of ancestor; IDA direct assay; IEA electronic annotation

Genes annotated directly (1):
- TPS04 (terpene synthase 04): acts upstream of or within, IDA PMID:18398052 | involved in, IBA; IEA

Genes annotated directly: involved in, IEA (29):
AT1G31950, AT1G33750, AT1G48800, AT1G48820, AT1G66020, AT1G70080, AT2G23230, AT3G14490, AT3G14520, AT3G14540, AT3G25810, AT3G29110, AT3G29190, AT3G29410, AT3G32030, AT4G20200, AT4G20210, AT4G20230, AT5G44630, AT5G48110, GA1, GA2, TPS-CIN, TPS03, TPS10,
TPS12, TPS13, TPS21, TS1

Further genes annotated to more specific terms (25):
- GA20OX1 (2-oxoglutarate (2OG) and Fe(II)-dependent oxygenase superfamily protein)
- GA3OX2 (gibberellin 3-oxidase 2)
- GA20OX3 (gibberellin 20-oxidase 3)
- CTR1 (Protein kinase superfamily protein)
- AT2G36690 (2-oxoglutarate (2OG) and Fe(II)-dependent oxygenase superfamily protein)
- CYP88A3 (cytochrome P450, family 88, subfamily A, polypeptide 3)
- GA3OX1 (gibberellin 3-oxidase 1)
- GA20OX5 (gibberellin 20-oxidase 5)
- GA2OX6 (gibberellin 2-oxidase 6)
- MYB62 (myb domain protein 62)
- AT5G51310 (2-oxoglutarate (2OG) and Fe(II)-dependent oxygenase superfamily protein)
- GA2OX8 (gibberellin 2-oxidase 8)
- GA3OX4 (gibberellin 3-oxidase 4)
- GA2OX2 (gibberellin 2-oxidase)
- PIL5 (phytochrome interacting factor 3-like 5)
- GA3OX3 (gibberellin 3-oxidase 3)
- GA2OX4 (gibberellin 2-oxidase 4)
- GA3 (GA requiring 3)
- GA20OX2 (gibberellin 20 oxidase 2)
- Tudor2 (TUDOR-SN protein 2)
- GA20OX4 (gibberellin 20-oxidase 4)
- KAO2 (ent-kaurenoic acid hydroxylase 2)
- GA2OX7 (gibberellin 2-oxidase 7)
- ATGA2OX3 (gibberellin 2-oxidase 3)
- ATGA2OX1 (gibberellin 2-beta-dioxygenase)
